ATR-X syndrome
Homo sapiens, Enrichr library Rare Diseases GeneRIF ARCHS4 Predictions

Set type: genes associated with a disease
Resource: https://www.ncbi.nlm.nih.gov/gene/about-generif

Genes (200):
NFE2 CPPED1 SLC25A39 ARAP1 FUT7 NBEAL2 YPEL3 SPI1 ASCC2 LRRC25 ALOX5 SIPA1 IL17RA ICAM3 KEL NLRP12 ANK1 SLC25A37 NATD1 CXCR2 MYO1F OR2W3 PGLYRP1 C19orf38 FRAT1
EVI2B AHSP FPR1 CSF2RB HBD SECTM1 SMAP2 IFIT1B LSP1 FAM117A MNDA APOBEC3A TSPO2 CA1 CCDC88B VSIR DEFA3 EFHD2 FBXO7 THEMIS2 PLCB2 ARHGAP4 GLT1D1 LYL1 MED25
NCF1B OSBP2 LILRA1 ATG16L2 NCF2 AP5B1 SIGLEC14 RP4-669L17.8 SIGLEC5 RHOG AC018755.18 RASGRP2 CEACAM3 HK3 NCF1 SIRPB1 PTAFR CFP FGR CCR3 HCG27 FOXO4 GNAI2 NCF4 FGD3
CNPY3 NADK LILRA2 ARHGAP27 LILRA6 RASGRP4 GPSM3 S1PR4 PIK3CD TNFRSF10C PTPN6 ADGRE3 R3HDM4 HSH2D TREML2 PRMT2IP FFAR2 RNF166 FKBP8 IFITM2 STXBP2 PRAM1 PLBD1 TGFB1 PARVG
ABTB1 HBM ZBP1 DEFA4 DYSF HCLS1 FCN1 MBOAT7 VNN2 CORO1A TLR9 STAT5B C11orf21 ARRB2 PHOSPHO1 AKNA LLNLF-173C4.2 OSCAR SLC12A9 RIPOR2 ARHGAP45 SELPLG APBB1IP SIRPB2 NFAM1
LIMD2 RAC2 ZNF467 FCGR3B CXCR1 LINGO3 DPEP2 ATP2A3 SELL IKZF1 FAM157A HEMGN GRK6 HBA1 HBB EPB42 RGS14 TMEM71 PSTPIP1 FMNL1 UNC13D PROK2 ADAM8 APOBR RASSF2
FRAT2 NTNG2 CYTH4 HBQ1 TRIM10 RBM38 GRK2 XPO6 VASP ARHGAP25 ARHGAP9 GYPC HRH2 CSF3R LRCH4 MOB3A B3GNT8 SH2D3C FPR2 HBA2 ARHGAP30 RP11-206L10.2 GMIP CD300LB FLOT2
WAS P2RY13 RIN3 DEFA1B DEFA1 ADGRG3 MMP25 NCF1C PILRA ABCA7 MSRB1 MYD88 GCA LYN DOK3 SHKBP1 RNF10 DMTN TLR2 PADI4 ZDHHC18 LILRB3 ADGRE5 HCK JAML
